autosomal dominant nonsyndromic deafness 56
Mus musculus, Alliance of Genome Resources disease annotations

An autosomal dominant nonsyndromic deafness that has material basis in mutation in the TNC gene on chromosome 9q33.

Identifier: DOID:0110581
Synonyms: autosomal dominant deafness 56; AUTOSOMAL DOMINANT NONSYNDROMIC HEARING LOSS 56; DFNA56
Parent terms: is a autosomal dominant nonsyndromic deafness
Evidence codes: IEA electronic annotation

Associated genes (1):
- Tnc (tenascin C): implicated via orthology, IEA based on TNC (Hsa)
